GO term: negative regulation of formation of translation preinitiation complex
Species: Rattus norvegicus
Database: Gene Ontology annotations
Description: Any process that stops, prevents or reduces the frequency, rate or extent of formation of translation preinitiation complex.
Identifier: GO:1901194
Synonyms: down regulation of formation of translation pre-initiation complex; down regulation of formation of translation preinitiation complex; down regulation of translation preinitiation complex assembly; down-regulation of formation of translation pre-initiation complex; down-regulation of formation of translation preinitiation complex; down-regulation of translation preinitiation complex assembly
Parent terms: is a negative regulation of protein-containing complex assembly; is a regulation of formation of translation preinitiation complex; is a negative regulation of cytoplasmic translational initiation
Regulates: negatively regulates formation of translation preinitiation complex
Aspect: biological process
Evidence codes: ISO sequence orthology; ISS sequence or structural similarity

Genes annotated directly (1):
- Rpl13a (ribosomal protein L13A): involved in, ISS; ISO
